Cell type: Myeloid derived suppressor cell (MDSC), Ascites, Ovarian Cancer
Species: Homo sapiens
Database: CellMarker 2.0
Cell Ontology: CL:0000889
Papers: A Call for Epidemiological Research on Myeloid-Derived Suppressor Cells in Ovarian Cancer: A Review of the Existing Immunological Evidence and Suggestions for Moving Forward. Frontiers in immunology 2019 (PMID 31354741)
Tissue: Ascites
Condition: Ovarian Cancer

Marker genes (1):
- CD14 (CD14 molecule): review (PMID 31354741)
